# skeletal muscle cell proliferation (GO:0014856)

Organism: Rattus norvegicus
Source: miEAA, GO Annotations indirect mature

microRNAs (4):
rno-miR-29a-3p, rno-miR-29c-3p, rno-miR-34a-3p, rno-miR-29b-3p
